# Idiopathic Generalized Epilepsy

Organism: Mus musculus
Source: Rat Genome Database disease ontology annotations
Evidence codes: IAGP association of genotype and phenotype; ISO sequence orthology

This s a type of epilepsy where seizures originate from both sides of the brain simultaneously, with no identifiable structural abnormality. It is characterized by generalized seizures, including absence, myoclonic, and generalized tonic-clonic seizures. IGE is often considered genetic, with a predisposition to seizures due to genetic factors.

Genes annotated directly (173):
- Aars1: ISO from ClinVar PMID:25741868
- Acsl4: ISO from ClinVar PMID:25741868
- Afg3l2: ISO from ClinVar PMID:25741868
- Ago2: ISO from ClinVar PMID:25741868
- Aldh7a1: ISO from ClinVar PMID:19142996
- Ank2: ISO from ClinVar PMID:25741868
- Arhgef9: ISO from ClinVar PMID:25741868
- Arid1a: ISO from ClinVar PMID:25741868
- Asah1: ISO from ClinVar PMID:24164096
- Atp1a2: ISO from ClinVar PMID:16538223
- Atp1a3: ISO from ClinVar PMID:15260953
- Atp2b2 (ATPase, Ca++ transporting, plasma membrane 2): ISO from ClinVar PMID:25741868
- Atp7b: ISO from ClinVar PMID:10447265
- Atpaf2: ISO from ClinVar PMID:16199547
- Aven: ISO from ClinVar PMID:25741868
- Brat1: ISO from ClinVar PMID:22279524
- Bsn: ISO from ClinVar PMID:25741868
- Cacna1a: ISO from ClinVar PMID:10024348; ISO PMID:11342703
- Cacna1d: ISO from ClinVar PMID:25741868
- Cacna1e: ISO from ClinVar PMID:25741868
- Cacna1h: ISO from ClinVar PMID:16199547; ISO from ClinVar PMID:15048902
- Cacnb4: ISO from CTD PMID:10762541; ISO from ClinVar PMID:10762541; ISO PMID:10762541; 3 more
- Cad: ISO from ClinVar PMID:25741868
- Camk2b: ISO from ClinVar PMID:25741868
- Caprin1: ISO from ClinVar PMID:25741868
- Cask: ISO from ClinVar PMID:18414213
- Casr: ISO from CTD; ISO from ClinVar PMID:25741868
- Cdkl5: ISO from ClinVar PMID:25741868
- Cep290: ISO from ClinVar PMID:25741868
- Chd2: ISO from ClinVar PMID:23708187
- Chrna7: ISO from CTD PMID:19136953
- Chrnb2: ISO from ClinVar PMID:25741868
- Cic: ISO from ClinVar PMID:25741868
- Cilk1: ISO from ClinVar PMID:25741868
- Clcn2: ISO from CTD
- Cldn5: ISO from ClinVar PMID:25741868
- Cnksr2: ISO from ClinVar PMID:25741868
- Cntnap2: ISO from ClinVar PMID:28492532
- Col4a1: ISO from ClinVar PMID:25741868
- Cpt2 (carnitine palmitoyltransferase 2): ISO from ClinVar PMID:10090476
- Crebbp: ISO from ClinVar PMID:25741868
- Csnk2a1: ISO from ClinVar PMID:25741868
- Ctnnd2: ISO from ClinVar PMID:25741868
- Ctsa: ISO from ClinVar PMID:25741868
- Cul4b: ISO from ClinVar PMID:25741868
- Cyfip2: ISO from ClinVar PMID:21107423
- Dars2 (aspartyl-tRNA synthetase 2 (mitochondrial)): ISO from ClinVar PMID:16199547
- Dcx: ISO from ClinVar PMID:11071144
- Dnm1: IAGP from MouseDO; ISO from ClinVar PMID:23781021
- Dync1h1: ISO from ClinVar PMID:18466635
- Dyrk1a: ISO from ClinVar PMID:25167861
- Echs1: ISO from ClinVar PMID:25741868
- Ehmt1: ISO from ClinVar PMID:28492532
- Eif2b5: ISO from ClinVar PMID:25741868
- Epha4 (Eph receptor A4): ISO from ClinVar PMID:25741868
- Fasn: ISO from ClinVar PMID:16199547
- Fcsk: ISO from ClinVar PMID:25741868
- Gabbr2: ISO from ClinVar PMID:16199547
- Gabra1 (gamma-aminobutyric acid type A receptor subunit alpha 1): IAGP from MouseDO; ISO from ClinVar PMID:16199547
- Gabrb1: ISO from ClinVar PMID:25741868
- Gabrb3: ISO from ClinVar PMID:25741868
- Gabrd: ISO from ClinVar PMID:25741868; ISO from CTD; ISO from ClinVar PMID:15115768; 1 more
- Gabrg2: ISO from ClinVar PMID:25741868
- Gamt (guanidinoacetate methyltransferase): ISO from ClinVar PMID:15108290
- Gldc: ISO from ClinVar PMID:10873393
- Gls: ISO from ClinVar PMID:25741868
- Gria3: ISO from ClinVar PMID:25741868
- Grin2a: ISO from ClinVar PMID:25741868
- Grin2b: ISO from ClinVar PMID:25741868
- H1f4: ISO from ClinVar PMID:25741868
- Hbb-b1: ISO from ClinVar PMID:15181845
- Hcfc1: ISO from ClinVar PMID:24011988
- Hnrnpu: ISO from ClinVar PMID:22678713
- Il1rapl1: ISO from ClinVar PMID:25741868
- Iqsec2: ISO from ClinVar PMID:21686261
- Itsn1: ISO from ClinVar PMID:25741868
- Jrk: ISO from CTD PMID:11463517
- Kcna1: ISO from ClinVar PMID:25741868
- Kcna2: ISO from ClinVar PMID:25741868
- Kcna3: ISO from ClinVar PMID:25741868
- Kcnb1: ISO from ClinVar PMID:25164438
- Kcnb2 (potassium voltage gated channel, Shab-related subfamily, member 2): ISO from ClinVar PMID:25741868
- Kcnd1 (potassium voltage-gated channel, Shal-related family, member 1): ISO from ClinVar PMID:25741868
- Kcnh1: ISO from ClinVar PMID:25741868
- Kcnma1: ISO from ClinVar PMID:25741868
- Kcnq2: ISO from ClinVar PMID:20437616
- Kcnq3: ISO from ClinVar PMID:16883520
- Kcnq5: ISO from ClinVar PMID:18004376
- Kcnt1: ISO from ClinVar PMID:25741868
- Kctd7: ISO from ClinVar PMID:28492532
- Kdm6a: ISO from ClinVar PMID:23076834
- Kmt2d: ISO from ClinVar PMID:28492532
- Larp7: ISO from ClinVar PMID:25741868
- Ldlr: ISO from ClinVar PMID:10735632
- Lifr: ISO from ClinVar PMID:30311386
- Lins1: ISO from ClinVar PMID:25741868
- Map2k2: ISO from ClinVar PMID:17366577
- Mc4r: ISO from ClinVar PMID:10199800
- Mecp2: ISO from ClinVar PMID:10814718
- Mef2c (myocyte enhancer factor 2C): ISO from ClinVar PMID:32581362
- Mocs1: ISO from ClinVar PMID:25741868
- Mocs2: ISO from ClinVar PMID:10053004
- Morc2a: ISO from ClinVar PMID:25741868
- mt-Ts1: ISO from ClinVar PMID:10094190
- Mtfmt: ISO from ClinVar PMID:21907147
- Mthfr: ISO from ClinVar PMID:25741868
- Myt1l: ISO from ClinVar PMID:25741868
- Napa: exacerbates, ISO PMID:26156199
- Nars2: ISO from ClinVar PMID:25741868
- Nexmif: ISO from ClinVar PMID:23615299
- Pafah1b1: ISO from ClinVar PMID:25741868
- Pak3: ISO from ClinVar PMID:25741868
- Pcdh19: ISO from ClinVar PMID:25741868
- Pdha1 (pyruvate dehydrogenase E1 alpha 1): ISO from ClinVar PMID:25741868
- Pgk1: ISO from ClinVar PMID:25741868
- Phgdh: ISO from ClinVar PMID:14645240
- Piga: ISO from ClinVar PMID:25741868
- Pigb (phosphatidylinositol glycan anchor biosynthesis, class B): ISO from ClinVar PMID:25741868
- Pign: ISO from ClinVar PMID:16199547
- Pnkp: ISO from ClinVar PMID:25741868
- Polg: ISO from ClinVar PMID:18546365
- Ppp2r1a: ISO from ClinVar PMID:25741868
- Ppp3ca: ISO from ClinVar PMID:25741868
- Prmt7: ISO from ClinVar PMID:25741868
- Pten: ISO from ClinVar PMID:25741868
- Pura: ISO from ClinVar PMID:25741868
- Rab27a: ISO from ClinVar PMID:10835631
- Rbfox1: ISO from ClinVar PMID:24039908; ISO from ClinVar PMID:16199547
- Rbfox3: ISO from ClinVar PMID:16199547
- Rorb: ISO from ClinVar PMID:25741868
- Ryr3 (ryanodine receptor 3): ISO from ClinVar PMID:16199547
- Scn1a: ISO from ClinVar PMID:16199547; ISO from CTD PMID:21480876
- Scn1b: ISO from ClinVar PMID:25741868
- Scn2a: ISO from ClinVar PMID:18414213
- Scn8a: ISO from ClinVar PMID:24888894
- Setbp1: ISO from ClinVar PMID:25741868
- Setd1b (SET domain containing 1B): ISO from ClinVar PMID:25741868
- Sik1: ISO from ClinVar PMID:25741868
- Slc12a5 (solute carrier family 12, member 5): ISO from CTD
- Slc13a5: ISO from ClinVar PMID:32581362
- Slc25a10: ISO from ClinVar PMID:25741868
- Slc2a1: ISO from ClinVar PMID:10980529
- Slc32a1: ISO from ClinVar PMID:25741868
- Slc35a2: ISO from ClinVar PMID:25741868
- Slc6a8: ISO from ClinVar PMID:28492532
- Smarca2: ISO from ClinVar PMID:25741868
- Smc1a: ISO from ClinVar PMID:25741868
- Snap25: ISO from ClinVar PMID:25741868
- Sox5: ISO from ClinVar PMID:25741868
- Sp9: ISO from ClinVar PMID:25741868
- Sptan1: ISO from ClinVar PMID:28492532
- Sptbn1: ISO from ClinVar PMID:25741868
- Srcap: ISO from ClinVar PMID:25433523
- Stx1b: ISO from ClinVar PMID:25741868
- Stxbp1: ISO from ClinVar PMID:20887364
- Syngap1: ISO from ClinVar PMID:25741868
- Szt2: ISO from ClinVar PMID:28492532
- Tbce: ISO from ClinVar PMID:16199547
- Tbck: ISO from ClinVar PMID:25741868
- Thg1l: ISO from ClinVar PMID:25741868
- Trappc9: ISO from ClinVar PMID:25741868
- Trio: ISO from ClinVar PMID:25741868
- Tubb2b: ISO from ClinVar PMID:25741868
- Ugdh: ISO from ClinVar PMID:25741868
- Ugp2: ISO from ClinVar PMID:25741868
- Umps: ISO from ClinVar PMID:25741868
- Usp25: ISO from ClinVar PMID:25741868
- Vps13b: ISO from ClinVar PMID:15141358
- Wdr45: ISO from ClinVar PMID:23176820
- Wdr81: ISO from ClinVar PMID:32581362
- Wwox: ISO from ClinVar PMID:24456803
- Zbtb47: ISO from ClinVar PMID:25741868
- Zc4h2: ISO from ClinVar PMID:28492532

Genes annotated directly: ISO from ClinVar (17):
- Abcb1a (ATP-binding cassette, sub-family B member 1A)
- Adgrv1 (adhesion G protein-coupled receptor V1)
- Alg13 (asparagine-linked glycosylation 13)
- Atrx (ATRX, chromatin remodeler)
- Cacna2d2 (calcium channel, voltage-dependent, alpha 2/delta subunit 2)
- Chd8 (chromodomain helicase DNA binding protein 8)
- Depdc5 (DEP domain containing 5)
- Dhx9 (DExH-box helicase 9)
- Huwe1 (HECT, UBA and WWE domain containing 1)
- Kcnip1 (Kv channel-interacting protein 1)
- Kmt2c (lysine (K)-specific methyltransferase 2C)
- Pgap2 (post-GPI attachment to proteins 2)
- Porcn (porcupine O-acyltransferase)
- Set (SET nuclear proto-oncogene)
- Stag1 (STAG1 cohesin complex component)
- Tnk2 (tyrosine kinase, non-receptor, 2)
- Usp19 (ubiquitin specific peptidase 19)

Further genes annotated to more specific terms (13):
- Ano4 (anoctamin 4)
- Efhc1 (EF-hand domain (C-terminal) containing 1)
- Fmr1 (fragile X messenger ribonucleoprotein 1)
- Hcn1 (hyperpolarization activated cyclic nucleotide gated potassium channel 1)
- Hcn4 (hyperpolarization-activated, cyclic nucleotide-gated K+ 4)
- Kmt2b (lysine (K)-specific methyltransferase 2B)
- Limk1 (LIM domain kinase 1)
- Scn3a (sodium channel, voltage-gated, type III, alpha)
- Scn9a (sodium channel, voltage-gated, type IX, alpha)
- Slc6a1 (solute carrier family 6 (neurotransmitter transporter, GABA), member 1)
- Srgap2 (SLIT-ROBO Rho GTPase activating protein 2)
- Tbc1d24 (TBC1 domain family, member 24)
- Zfhx3 (zinc finger homeobox 3)

Identifier: DOID:9009315
Synonyms: EIG; genetic generalized epilepsy; primary generalized epilepsy
Parent terms: is a generalized epilepsy
Child terms with annotated genes: generalized epilepsy with febrile seizures plus (10); myoclonic-atonic epilepsy (15); idiopathic generalized epilepsy 20 (1); Childhood Absence Epilepsy 6 (1); Idiopathic Generalized Epilepsy 18 (1); Idiopathic Generalized Epilepsy 16 (1); Idiopathic Generalized Epilepsy 19 (1); Idiopathic Generalized Epilepsy 11 (1); Idiopathic Generalized Epilepsy 12 (1); Idiopathic Generalized Epilepsy 13 (1); Idiopathic Generalized Epilepsy 14 (1); Idiopathic Generalized Epilepsy 15 (1); Idiopathic Generalized Epilepsy 5 (1); Idiopathic Generalized Epilepsy 7 (3); Idiopathic Generalized Epilepsy 8 (1); Idiopathic Generalized Epilepsy 9 (1)
